GO term: positive regulation of cardioblast proliferation
Species: Drosophila melanogaster
Database: Gene Ontology annotations
Description: Any process that activates or increases the frequency, rate or extent of cardioblast proliferation.
Identifier: GO:1905062
Synonyms: up regulation of cardioblast proliferation; up-regulation of cardioblast proliferation; upregulation of cardioblast proliferation
Parent terms: is a regulation of cardioblast proliferation; is a positive regulation of cell proliferation involved in heart morphogenesis
Regulates: positively regulates cardioblast proliferation
Aspect: biological process
Evidence codes: IMP mutant phenotype

Genes annotated directly (1):
- Nedd4 (Nedd4): involved in, IMP PMID:28246214
